Disease: generalized epilepsy
Species: Homo sapiens
Database: GenCC gene-disease validity submissions
Identifier: MONDO:0100574

Genes (1):
- SIK1 (salt inducible kinase 1): limited (autosomal dominant, Ambry Genetics)
